Phenotype: increased circulating triiodothyronine level
Species: Mus musculus
Database: Mouse Genome Informatics, Mammalian Phenotype annotations of single-gene genotypes
Description: greater amount of a thyroid hormone present in the blood that regulates growth and development, controls some metabolic processes and body temperature, and negatively regulates secretion of thyrotropin by the pituitary gland
Identifier: MP:0005480
Synonyms: increased circulating level of T3; increased circulating level of triiodothyronine
Parent terms: is a increased circulating levels of thyroid hormone; is a increased triiodothyronine level; is a abnormal circulating triiodothyronine level

Genes whose perturbation gives this phenotype (11):
- Gpd2 (glycerol phosphate dehydrogenase 2, mitochondrial): Gpd2<tm1Tka>/Gpd2<tm1Tka> PMID:12960027
- Dio1 (deiodinase, iodothyronine, type I): Dio1<tm1Vag>/Dio1<tm1Vag> PMID:16223863
- Ucp1 (uncoupling protein 1 (mitochondrial, proton carrier)): Ucp1<tm1Kz>/Ucp1<tm1Kz> PMID:12569166
- Slc16a2 (solute carrier family 16 (monocarboxylic acid transporters), member 2): Slc16a2<tm1Dgen>/Slc16a2<tm1Dgen> PMID:17318265; Slc16a2<tm1Dgen>/Y PMID:17318265
- Cpe (carboxypeptidase E): Cpe<fat>/Cpe<fat> PMID:12270926
- Agrp (agouti related neuropeptide): Agrp<tm1Mws>/Agrp<tm1Mws> PMID:16330327
- Thra (thyroid hormone receptor alpha): Thra<tm1Brnt>/Thra<+> PMID:12869545; Thra<tm1Syc>/Thra<+> PMID:11734632; Thra<tm4.1Ven>/Thra<+> PMID:20739404; 1 more
- Thrb (thyroid hormone receptor beta): Thrb<tm2Df>/Thrb<tm2Df> PMID:11138006; Thrb<tm1Df>/Thrb<tm1Df> PMID:8670802; Thrb<tm3Few>/Thrb<tm3Few> PMID:12925699; 8 more
- Vipr2 (vasoactive intestinal peptide receptor 2): Vipr2<tm1Hmh>/Vipr2<tm1Hmh> PMID:12239111
- Gt(ROSA)26Sor (gene trap ROSA 26, Philippe Soriano): Gt(ROSA)26Sor<tm1(Gphb5)Lmac>/Gt(ROSA)26Sor<+> PMID:15699348
- Ncoa1 (nuclear receptor coactivator 1): Ncoa1<tm1Bwo>/Ncoa1<tm1Bwo> PMID:12576486
